Organism: Homo sapiens
Source: RegNetwork

Targets (1):
- MARK3 (microtubule affinity regulating kinase 3)

Regulator: ANKRD7 (ankyrin repeat domain 7)
